dolichyl-diphosphooligosaccharide-protein glycotransferase activity
Caenorhabditis elegans, Gene Ontology annotations

Catalysis of the reaction: dolichyl diphosphooligosaccharide + protein L-asparagine = dolichyl diphosphate + a glycoprotein with the oligosaccharide chain attached by glycosylamine linkage to protein L-asparagine.

Identifier: GO:0004579
Synonyms: asparagine N-glycosyltransferase activity; dolichyl-diphosphooligosaccharide-protein glycosyltransferase activity; dolichyl-diphosphooligosaccharide:protein-L-asparagine oligopolysaccharidotransferase activity; dolichyldiphosphooligosaccharide-protein glycosyltransferase activity; dolichyldiphosphooligosaccharide-protein oligosaccharyltransferase activity; dolichyldiphosphoryloligosaccharide-protein oligosaccharyltransferase activity
Parent terms: is a oligosaccharyl transferase activity
Aspect: molecular function
Evidence codes: IBA biological aspect of ancestor; IEA electronic annotation; ISS sequence or structural similarity; NAS non-traceable author statement

Genes annotated directly (1):
- stt-3 (Dolichyl-diphosphooligosaccharide--protein glycosyltransferase subunit stt-3): enables, IEA; ISS; IBA

Complexes and other annotated entities (1):
- Oligosaccharyltransferase complex: enables, NAS PMID:23691084
